Organism: Homo sapiens
Source: MSigDB 2026.2.Hs, GO biological process

Members (5):
PABPN1 DIS3L2 TUT4 TUT1 TUT7

Gene set: GOBP_POLYURIDYLATION_DEPENDENT_MRNA_CATABOLIC_PROCESS
polyuridylation-dependent mRNA catabolic process
Exact source: GO:1990074
